GO term: Edg-2 lysophosphatidic acid receptor binding
Species: Canis lupus familiaris
Database: Gene Ontology annotations
Description: Binding to an Edg-2 lysophosphatidic acid receptor.
Identifier: GO:0031755
Synonyms: LPA1 receptor binding
Parent terms: is a endothelial differentiation G protein-coupled receptor binding
Aspect: molecular function
Evidence codes: IEA electronic annotation

Genes annotated directly (2):
- GRK2 (G protein-coupled receptor kinase 2): enables, IEA
- RALA (RAS like proto-oncogene A): enables, IEA
